NNT
Homo sapiens, Harmonizome dataset Pathway Commons Protein-Protein Interactions

nicotinamide nucleotide transhydrogenase. This gene encodes an integral protein of the inner mitochondrial membrane. The enzyme couples hydride transfer between NAD(H) and NADP(+) to proton translocation across the inner mitochondrial membrane. Under most physiological conditions, the enzyme uses energy from the mitochondrial proton gradient to produce high concentrations of NADPH. The resulting NADPH is used for biosynthesis and in free radical detoxification. Two alternatively spliced variants, encoding the same protein, have been found for this gene. [provided by RefSeq, Jul 2008] (NCBI Entrez Gene Database, 23530)

Link: http://www.ncbi.nlm.nih.gov/gene/23530
Set type: interacting protein
Association: protein-protein associations from low-throughput or high-throughput protein-protein interaction data
Measurement: association by data aggregation

Genes (85):
ABCD3, ALDH3A2, ARL1, ARMC10, ATP12A, ATP5F1B, ATP5MF, ATP6V1F, CDK5RAP3, CLEC4M, CPSF6, DNAJB12, EEF1A1, FAAH, FAHD1, FAM234A, FECH, FKBP8, FLOT2, FOLH1, H2AC13, HNRNPA1, HSPA1B, HSPA8, HSPB1,
IMPDH2, INPP5D, IRAG1, IRAK2, KBTBD3, KRT10, LAMTOR1, LAMTOR3, LMNA, LONP1, MME, MRPL44, MRPS25, MTDH, MTHFD1, MVP, MYH9, NDUFA10, NDUFA9, NDUFB4, NDUFS6, NHERF1, NOLC1, NUCKS1, OPA1,
PCNA, PDIA5, POFUT1, POTEH, PRPF3, PTCD1, RAP2B, RBM39, RPL30, RPS10, RPS23, RUVBL1, RUVBL2, SACK1F, SDF4, SF1, SIRT7, SLC16A1, SLC25A6, SLC26A2, SRSF11, SSR4, THY1, TIMM10, TM9SF1,
TMT1A, TNPO1, TUBB8, UBAC2, UBC, UQCR11, UTRN, VDAC2, XRCC5, ZMPSTE24
